# dopamine biosynthetic process

Organism: Macaca mulatta
Source: Gene Ontology annotations
Aspect: biological process
Evidence codes: IEA electronic annotation

The chemical reactions and pathways resulting in the formation of dopamine, a catecholamine neurotransmitter and a metabolic precursor of noradrenaline and adrenaline.

Genes annotated directly: involved in, IEA (5):
- DAO (D-amino acid oxidase)
- DDC (dopa decarboxylase)
- GCH1 (GTP cyclohydrolase 1)
- TGFB2 (transforming growth factor beta 2)
- TH (tyrosine hydroxylase)

Identifier: GO:0042416
Synonyms: dopamine anabolism; dopamine biosynthesis; dopamine formation; dopamine synthesis
Parent terms: is a dopamine metabolic process; is a catecholamine biosynthetic process
Child terms with annotated genes: dopamine biosynthetic process from tyrosine (1)
